# 'de novo' AMP biosynthetic process (GO:0044208)

Organism: Homo sapiens
Source: miEAA, GO Annotations indirect mature

microRNAs (173):
hsa-let-7a-5p, hsa-let-7e-5p, hsa-miR-10a-5p, hsa-miR-10b-5p, hsa-miR-1180-3p, hsa-miR-122-3p, hsa-miR-1245a, hsa-miR-1249-5p, hsa-miR-125a-3p, hsa-miR-1304-3p, hsa-miR-1305, hsa-miR-130b-5p, hsa-miR-132-3p, hsa-miR-1323, hsa-miR-134-3p, hsa-miR-1468-3p, hsa-miR-16-5p, hsa-miR-181c-3p, hsa-miR-1827, hsa-miR-18a-3p, hsa-miR-1910-3p, hsa-miR-194-3p, hsa-miR-197-3p, hsa-miR-19a-3p, hsa-miR-19b-3p,
hsa-miR-20a-3p, hsa-miR-20a-5p, hsa-miR-2113, hsa-miR-2115-3p, hsa-miR-2116-5p, hsa-miR-212-3p, hsa-miR-212-5p, hsa-miR-217-5p, hsa-miR-22-5p, hsa-miR-2276-3p, hsa-miR-2467-3p, hsa-miR-25-5p, hsa-miR-27a-3p, hsa-miR-302f, hsa-miR-30a-5p, hsa-miR-3130-3p, hsa-miR-3184-3p, hsa-miR-3189-3p, hsa-miR-320a-3p, hsa-miR-324-5p, hsa-miR-330-5p, hsa-miR-335-5p, hsa-miR-338-3p, hsa-miR-339-5p, hsa-miR-342-3p,
hsa-miR-3612, hsa-miR-3682-3p, hsa-miR-371a-5p, hsa-miR-371b-5p, hsa-miR-372-5p, hsa-miR-373-5p, hsa-miR-377-5p, hsa-miR-378a-5p, hsa-miR-383-5p, hsa-miR-3977, hsa-miR-4252, hsa-miR-4257, hsa-miR-4263, hsa-miR-4273, hsa-miR-4293, hsa-miR-4311, hsa-miR-4324, hsa-miR-4327, hsa-miR-4421, hsa-miR-4438, hsa-miR-4486, hsa-miR-4495, hsa-miR-4509, hsa-miR-4530, hsa-miR-455-3p,
hsa-miR-4645-3p, hsa-miR-4649-3p, hsa-miR-4649-5p, hsa-miR-4677-5p, hsa-miR-4684-5p, hsa-miR-4686, hsa-miR-4695-5p, hsa-miR-4709-3p, hsa-miR-4725-5p, hsa-miR-4753-3p, hsa-miR-4772-5p, hsa-miR-4786-5p, hsa-miR-4793-3p, hsa-miR-4799-5p, hsa-miR-4802-5p, hsa-miR-484, hsa-miR-500b-3p, hsa-miR-505-3p, hsa-miR-508-5p, hsa-miR-520d-3p, hsa-miR-548a-3p, hsa-miR-548aj-5p, hsa-miR-548ar-3p, hsa-miR-548av-3p, hsa-miR-548aw,
hsa-miR-548az-3p, hsa-miR-548c-3p, hsa-miR-548e-3p, hsa-miR-548f-3p, hsa-miR-548f-5p, hsa-miR-548g-5p, hsa-miR-548j-3p, hsa-miR-548o-3p, hsa-miR-548x-5p, hsa-miR-5582-3p, hsa-miR-5693, hsa-miR-5699-3p, hsa-miR-5701, hsa-miR-572, hsa-miR-576-5p, hsa-miR-593-3p, hsa-miR-607, hsa-miR-6086, hsa-miR-615-3p, hsa-miR-616-5p, hsa-miR-635, hsa-miR-6499-3p, hsa-miR-650, hsa-miR-6511a-5p, hsa-miR-6512-3p,
hsa-miR-6513-3p, hsa-miR-6515-5p, hsa-miR-6516-3p, hsa-miR-6516-5p, hsa-miR-658, hsa-miR-661, hsa-miR-665, hsa-miR-6720-5p, hsa-miR-6722-5p, hsa-miR-6729-5p, hsa-miR-6732-3p, hsa-miR-6739-3p, hsa-miR-6761-5p, hsa-miR-6774-5p, hsa-miR-6781-5p, hsa-miR-6782-5p, hsa-miR-6790-3p, hsa-miR-6797-5p, hsa-miR-6807-3p, hsa-miR-6807-5p, hsa-miR-6808-5p, hsa-miR-6809-3p, hsa-miR-6818-3p, hsa-miR-6821-3p, hsa-miR-6840-3p,
hsa-miR-6849-3p, hsa-miR-6877-5p, hsa-miR-6881-5p, hsa-miR-6890-3p, hsa-miR-6893-5p, hsa-miR-6895-3p, hsa-miR-7114-5p, hsa-miR-7151-3p, hsa-miR-7156-5p, hsa-miR-744-5p, hsa-miR-766-3p, hsa-miR-769-5p, hsa-miR-7703, hsa-miR-8079, hsa-miR-873-5p, hsa-miR-890, hsa-miR-93-3p, hsa-miR-93-5p, hsa-miR-939-3p, hsa-miR-940, hsa-miR-942-5p, hsa-miR-9500, hsa-miR-96-5p
